microRNA set: RP3-322G13.7
Species: Homo sapiens
Database: miEAA, NPInter mature

microRNAs (7):
hsa-miR-151a-3p, hsa-miR-449a, hsa-miR-151b, hsa-miR-34a-3p, hsa-miR-34c-5p, hsa-miR-449b-3p, hsa-miR-27b-3p
